PRKAA1
Homo sapiens, Harmonizome dataset PhosphoSitePlus Substrates of Kinases

protein kinase, AMP-activated, alpha 1 catalytic subunit. The protein encoded by this gene belongs to the ser/thr protein kinase family. It is the catalytic subunit of the 5'-prime-AMP-activated protein kinase (AMPK). AMPK is a cellular energy sensor conserved in all eukaryotic cells. The kinase activity of AMPK is activated by the stimuli that increase the cellular AMP/ATP ratio. AMPK regulates the activities of a number of key metabolic enzymes through phosphorylation. It protects cells from stresses that cause ATP depletion by switching off ATP-consuming biosynthetic pathways. Alternatively spliced transcript variants encoding distinct isoforms have been observed. [provided by RefSeq, Jul 2008] (NCBI Entrez Gene Database, 5562)

Link: http://www.ncbi.nlm.nih.gov/gene/5562
Set type: kinase
Association: substrate-kinase associations from low-throughput or high-throughput phosphoproteomics data
Measurement: association by data aggregation

Genes (57):
ACACA, ACACB, ATG9A, ATP6V1A, CDKN1B, CFTR, CGN, CRY1, CSNK1E, CTBP1, EEF2K, EP300, EPM2A, FOXO3, GBF1, GFPT1, H2BC15, H2BC3, HDAC5, HNF4A, KCNMA1, KLC1, KLC2, KPNA2, LIPE,
MAP4, MAPT, MED1, MFF, MTOR, NOS3, NR2C2, PDLIM5, PFKFB2, PFKFB3, PIKFYVE, PNPLA2, PPP1R3C, PPP2R5C, PRKAA1, PRKAB1, RAF1, RB1, RPTOR, RRN3, SIRT2, SLC12A1, SREBF1, SYK, TBC1D1,
TNNI3, TP53, TP73, ULK1, VASP, YAP1, ZNF692
